# metanephric distal convoluted tubule development

Organism: Homo sapiens
Source: Harmonizome dataset GO Biological Process Annotations 2015
Set type: biological process

The process whose specific outcome is the progression of the metanephric distal convoluted tubule over time, from its formation to the mature structure. The metanephric distal convoluted tubule is the first segment of the metanephric nephron lying just downstream from the loop of Henle, immediately after the macula densa. Among other functions, in humans it is responsible for the reabsorption of about 5% of filtered sodium via the thiazide-sensitive Na-Cl symporter. (Gene Ontology, GO_0072221)

Genes (4):
UMOD, CALB1, PAX2, PAX8

Link: http://amigo.geneontology.org/amigo/term/GO:0072221
